# Parietal Foramina 2

Organism: Homo sapiens
Source: Rat Genome Database disease ontology annotations
Evidence codes: EXP inferred from experiment; IAGP association of genotype and phenotype

Genes annotated directly (1):
- ALX4 (ALX homeobox 4): EXP from CTD; IAGP from ClinVar; IAGP from ClinVar PMID:15489411; 3 more | susceptibility, IAGP from OMIM

Identifier: DOID:9008131
Synonyms: PFM2
Parent terms: is a parietal foramina
